Organism: Homo sapiens
Source: Harmonizome dataset GAD Gene-Disease Associations
Set type: disease
Association: gene-disease associations curated from genetic association studies
Measurement: genetic association by data aggregation from genome-wide association and other genetic association studies

Genes (9):
ANO6, ASTN2, C2orf69, FKBP1A, GLDN, MAGI2, MSRB3, RNF141, USH2A

Set: apolipoproteins c
disease cluster belonging to disease group metabolic (Genetic Association Database)
